Organism: Homo sapiens
Source: Human Phenotype Ontology gene annotations

Genes with this phenotype in their diseases (8):
- ACVRL1 (activin A receptor like type 1): telangiectasia, hereditary hemorrhagic, type 2 (OMIM:600376)
- CDH3 (cadherin 3): congenital hypotrichosis with juvenile macular dystrophy (OMIM:601553, 1/1)
- CRB1 (crumbs cell polarity complex component 1): Leber congenital amaurosis 8 (OMIM:613835)
- CYP4V2 (cytochrome P450 family 4 subfamily V member 2): Bietti crystalline dystrophy (ORPHA:41751, frequent)
- GUCA1A (guanylate cyclase activator 1A): Central areolar choroidal dystrophy (ORPHA:75377, occasional)
- GUCY2D (guanylate cyclase 2D, retinal): choroidal sclerosis (OMIM:215500); Central areolar choroidal dystrophy (ORPHA:75377, occasional)
- PRPH2 (peripherin 2): Central areolar choroidal dystrophy (ORPHA:75377, occasional)
- TIMP3 (TIMP metallopeptidase inhibitor 3): Sorsby fundus dystrophy (ORPHA:59181, frequent)

Phenotype: Choriocapillaris atrophy
Atrophy of the capillary lamina of choroid.
Identifier: HP:0030491
Parent terms: is a Chorioretinal atrophy
